# inferior rostral gyrus, right

Organism: Homo sapiens
Source: Harmonizome dataset Allen Brain Atlas Adult Human Brain Tissue Gene Expression Profiles
Set type: tissue
Association: gene-tissue associations by differential expression of gene across tissues
Measurement: gene expression by microarray

High expression (370):
SLC39A3, FHL3, BCKDK, LOC646548, FAM110C, CCL1, C19orf73, MIR663AHG, ASB2, GGA3, ACOT2, RABIF, CMTM8, ESS2, CDK1, HSFX1, SARS2, YPEL5, GJD4, PRTN3, SFTA1P, TRAPPC5, RTL3, ADM5, SIRPB1,
ACOT8, ANGPTL8, TWIST2, RGR, ANTKMT, TOMM20P4, COG8, ACAT1, LBX1, BSG, UBL5, FAM171A2, MON1A, SYT13, EXOC3-AS1, RGP1, PUF60, RHCG, GOSR2, IQGAP3, ZFR, NDUFA13, TINAG, TPX2, SUV39H1,
MCHR2, CCDC158, CHPF, TNFRSF11A, NDUFA11, PLPBP, GGCX, FBXW9, NUDT14, GPRASP1, GDPGP1, PGPEP1L, FRMPD2, LAGE3, TMEM53, ASGR2, CCDC124, TPK1, UBXN11, ERCC1, TIMM17B, ASXL3, TOMM6, MRPL14, RTP1,
ARHGDIG, ABCG5, NBAS, NUP50, SLC29A1, PYDC2, GRK6, UMODL1-AS1, NOL4, SPPL3, PSCA, KRT14, AFG1L, HTR3B, LCN15, CHMP2A, ATP6V0C, GSG1, PSMA6, TMEM160, ZNF628, MARCHF11, GEMIN6, MOCS3, LRFN2,
ASPDH, ALPL, HDAC9, MAD1L1, DNAJC2, NMU, RRP7BP, PPP1R26, BEAN1, OR4K1, OVOL2, RLIG1, SLX9P1, CBLN2, DENND6B, NAA10, COL23A1, STYK1, TRMT10C, MYL6B, FADS3, FREM3, WDR54, DORIP1, AP2S1,
MRM3, DALRD3, ATP5MF, UBE3D, MT3, CCDC62, KIFC1, GRM2, NBL1, WDR24, CDC42EP3, DES, CDH13, TOPBP1, EGFL7, UTP4, ZNRD2, IP6K1, SRR, DNAJA2, DMAP1, CDC42EP5, HERC6, LYPD8, P2RX6P,
ADAMTS10, CDK7, ANKRD46, SNUPN, TRABD2A, VPS25, ASPM, GPRIN1, MKKS, ARL15, POC1A, THOP1, KHDC1, CHRM1, OTOGL, HSPBP1, PPP5C, RBBP8NL, OSR1, MRPS18A, IL17D, PRKN, GYPE, ARMCX5, NLE1,
LDAH, DUX4L15, CNRIP1, GDAP1L1, PET100, VKORC1L1, TYW5, COL20A1, RILPL1, ARPC2, NANOS3, FZD3, GNB4, STK16, EPN1, DGCR6, ARG1, TMEM200C, DHX36, USF1, NIP7, DNAJA1, PLXND1, RS1, PSMB7,
LCMT1, RSPH3, MRPL28, VPS37C, LOC389895, HROB, ZDHHC4, XKR4, NECTIN3, JAG2, PLXNA1, BBLN, MED15, BAD, PGAM5, XPO5, DGCR6L, PRKAR1B, COPRS, NRSN2, CRIP2, TYRP1, DNPH1, COP1, SLC33A2,
SOWAHB, PPEF1, CENPBD2P, CNTN3, TTTY4B, MDP1, PMVK, MSX1, OTUB2, GNB1L, GMPPB, VAC14, BOLA1, LOC100132356, MGAT5B, PAPSS2, ACOX3, ATP5MJ, TBC1D7, CCDC24, COMMD1, FOXRED2, CLPB, LOC100132304, FBXO40,
PRNP, MRPS21, ANAPC11, ATF2, KLHL36, KLHL14, TNFRSF14, UNC5D, EXOSC5, EHD2, NUCB1, EXOSC4, AP3M2, TLCD1, CLDN20, EEIG2, EBNA1BP2, PSMB3, DBH, YIPF3, CHCHD6, CCL28, TNNT2, TCERG1L, RTL8C,
CDC6, KRT17, ZNF48, ARHGAP10, SHANK1, POLR2E, TSSC4, H4C11, NAXE, NAF1, GPR26, ZNF215, SLIRP, KBTBD8, CNTN5, KRT83, FXYD6, NDUFS8, SEC14L2, SATB2-AS1, METTL21C, NDUFAF1, TIRAP, SP8, MEA1,
SPIN1, AQP9, FLJ38668, ZSWIM3, B9D2, FAM162B, COL5A3, OSCP1, EFNA5, NKRF, RNASEK, CASC15, CCL4, PLD3, MIF, TAF7L, PGA3, DKK2, SARDH, GYPB, MED8, LOC727916, SPATA31C1, MRPL54, TMEM126A,
ANAPC15, NEURL1B, TCEAL5, SEMA4F, NECTIN1, GPN2, CAPNS1, FTH1P14, ATP6V1C1, DUSP6, MPV17L2, GALNT1, EXD1, MED19, EIF3K, TMEM234, CLDN10, RNF208, TTC9B, TRAPPC9, NOL4L, GRIN3A, CYP46A1, CCDC149, OR2M1P,
GTPBP6, SF3B5, RNF215, NR2E3, MAGEA8, BRF2, PCDH20, GADD45GIP1, MEDAG, LRRC73, MCRIP1, FZD8, TPGS1, ARHGAP28, NUDT18, FGF18, GLDC, TSTD1, NUDT2, ACKR3

Low expression (936):
PMS2P2, SLIRP-OT1, CP, ASB10, CD19, DNAJB11, LINC00602, ADAM6, DDX11, LOC728100, GPR45, FLJ37201, CYSLTR2, LINC01061, BMS1P1, GNRHR, PTPN7, IRX5, NR1I3, SBSN, OR2W3, OR52N2, PIGT, GGT3P, C6orf15,
FAM157A, NHERF2, MTG1, LOC100132249, LOC100130100, ZNF665, CAMP, FOXD3, TRMT6, OR10P1, MAB21L3, NOC3L, SPANXA2-OT1, ZSWIM8, OR4D2, PCGF2, LOC728533, MC5R, NUDT19, CHST4, FOXB1, TRAM1, ITIH1, MYL4, GAB3,
BAGE3, FAM215A, CCDC141, RPS6, LINC01002, C1orf56, TMA16, KRTAP10-2, SPRR3, NME8, SUZ12, DUOXA1, RELA, LBX2, SMCHD1, MFF, C3orf62, ZNF766, YDJC, TRABD2B, PXN, HMGCS2, PIWIL2, C5AR1, CIROZ,
LOC646938, KIAA1143, COX8C, RAET1K, CHD1L, TBX10, TAS2R1, ATP5F1EP2, R3HDML, SGCE, ZNF844, DBF4B, FCRL2, NMUR1, PECR, KRTAP5-9, HOMEZ, CTAGE10P, CMTM2, GHSR, PROKR1, TSPAN32, PCSK9, SLC51B, S100A3,
GPR119, CLDN15, ASMT, PHF5A, UVSSA, AQP8, ZNF85, BORA, CRHR2, TMEM87A, LINC00265, ACP4, OTP, CELA3A, TPT1-AS1, ZNF431, TMEM102, MAP1LC3C, HUS1B, CRNN, LRPPRC, UBOX5, GABRR3, PLCB3, TAF1,
SOCS3, GPX5, JPH2, C3orf22, MAPT-AS1, MAGEA6, UBR2, ANKRD18A, SAMD10, USP54, PIGN, EGFL8, F2, GPR15LG, H3-4, GBA3, OR5A1, HCRTR2, OR6C2, NOP14, PHF10, CCDC89, RNF222, PLEKHG4, LINC02870,
DSCR10, GSC2, KAAG1, RAG1, CAPS, ITPRIP, TNF, ASXL2, KRTAP4-11, HMGB4, NCR2, LOC284926, LRRC37A16P, A2ML1, TCAIM, ZNF714, TFF2, ACP7, GDF7, ZNF600, ZNF99, CAPN8, LOC441124, DACT2, OR52R1,
MICAL2, DNAJC9, GDF15, SLC25A53, STAMBP, KRTAP9-8, PABPC3, MIR4453HG, PPIL4, ZNF479, SLC6A3, MAP3K3, TYW1B, ZFP30, APOA4, OR8H2, GNRH1, DYNLT5, C11orf42, CTBP1-DT, S100A9, TRIQK, OR51S1, ASAH1, RBL2,
MTF1, OR4A15, OR14A16, NAT1, ZNF404, SERTAD3, CARF, C9orf85, RPL23AP82, EIF4BP3, CTRB1, HLA-H, NPBWR1, HMX3, F2RL1, LMNB2, DYTN, MYO3A, ABO, ADAM8, PLG, KRT4, CCL16, OR2T34, JCHAIN,
KRTAP10-8, FAM9B, ZNF676, OR5M9, KCNE1, RCOR3, LMAN1L, SMCR8, GOLGA8EP, MED12, BTN2A1, RORC, LRRC3, FCRL5, EEF1A1P12, CCDC15, ARIH2, CCDC40, MRGPRG-AS1, JADE3, ADRB3, LRCH4, GUSBP1, AURKB, PLA2G1B,
ITGB2, TPT1P8, ARTN, ZNF486, TEDAR, CST7, SEMG1, TNS2, ATP5PB, OR5T3, NGFR, ST13, ANKRD40CL, ZNF784, HM13, SPRR1B, CSNK1A1L, ECPAS, LRRC17, SET, ZNF160, LINC01560, SLC22A20P, ZNF43, LOC401357,
RASSF9, GLTPD2, KCNK7, ZBTB12, LCE6A, NID1, KRTAP10-5, PM20D2, OR2M2, DND1, GPN3, EFNA1, LOC643387, OR10W1, PRM2, UBE2G2, WDR33, SETX, ALKBH5, PDCD4, MGA, ZNF510, LOC650157, TARS3, FLJ43681,
ZNF595, FUBP3, TDH, TPT1, TUT1, AGER, PAN3, FHIP1A, CCNK, TNMD, HIC1, COL27A1, KCNQ4, ITGB1BP2, VASP, TRIM16, CDPF1, ERP29, ZFP41, NFKBIZ, JAK2, CLEC4M, CTDSP1, IYD, ULBP1,
CLRN2, TAF4, LOC100506282, HERC2P4, KRTAP1-3, TASOR, ARFGAP2, CXorf38, SMIM3, ZNF675, ACR, KCTD5, VAMP5, SPATA31J1, CGB5, OR52E8, SETSIP, SLC22A11, ZNF813, KCNG2, MKNK2, OR6Q1, F9, ACCSL, ZNF474,
SPACA3, NEBL, TTR, NBPF3, ZNF880, BMP10, CALCA, CMKLR2, KRTAP4-12, LOC730110, NPW, GPX8, SRP54, OMP, OR10H5, FBXL19, SLAMF7, ROM1, IL17RE, KCTD3, PSMA3-AS1, SLC4A5, HLA-A, ACKR4, FAM225A,
GAFA1, TTC1, FNBP4, ZNF341, HRH4, FLJ21408, LINC02249, M6PR, ZNF730, ATP6V0E2-AS1, GATAD2A, URB2, RNF183, SPACDR, LOC644450, ZCCHC4, FNTA, CASP2, ENTPD5, MTFR1, KRTAP23-1, ZNF662, MBD6, KANSL1, LOC100129104,
CDK5RAP2, CEP85, ZFPM1, CIRBP-AS1, LRRC26, ZNF630, CIMAP1C, WFDC21P, WDR97, SLC16A5, NAGA, OFD1, RUFY3, ARHGAP11B, RCC1, FAT2, GPC3, LENG8, SLC23A3, ZNF556, FOXR1, PLAT, SLC52A3, SLC5A12, ADAMTSL4-AS1,
AP1G1, WNK4, LTO1, NPY4R, ZNF823, TOP1P2, BMS1P4, ASIP, FBXO42, RCC2, ZHX2, BEND6, GLMP, FLJ33534, KRT3, PHC1, P2RY8, LGR4, H6PD, FOXN2, ZNF66, EEF1A1P9, IRF1, JMJD7-PLA2G4B, LGALS14,
WWP1, TMEM41B, OSTCP1, CCDC81, NLRC5, HPSE, FMO3, ZNF616, LIMK2, OMD, TSPAN11, ZNF273, FOXJ3, ASB16, ZNF83, DNAJC3-DT, HMGB1P16, HNRNPA1P12, LOC100286895, FANCC, HAGLR, ZNF799, SON, AMBP, LOC284648,
SNRNP70, ZNF274, KRT78, KRTAP5-3, SMARCC1, GPR179, SERPINE1, ZKSCAN3, LTB4R, KRTAP10-3, IGLON5, H2AC16, ARFIP1, EPCIP-AS1, HTR6, UBE2J2, UNK, LRIT2, VTN, KRIT1, NEUROG1, PRKRIP1, CXCR2P1, MBD2, ZNF580,
PATZ1, AQP7P1, H3C12, MAFIP, PLEKHM1, FRA10AC1, PIKFYVE, NUDT12, TMC5, DHX40, STGC3, IRAK4, LOC100128843, DENND2C, SECTM1, PRMT3, USP8, LOC100130256, MYOG, BEND3P3, CCL15, IRF2, CASP14, SCGB2A2, G3BP1,
OR2T33, PAIP2B, ZNF438, IPO5P1, LINC00174, ARID3B, PTCRA, DKFZp434L192, MYBPH, PDCL, POLE2, VPS13C, UTS2, XCR1, ZNF208, NPPB, ZNF493, NOX5, NOP56P2, IL27, KRTAP4-1, C16orf82, LILRA4, NLRP4, PTX3,
LOC100132240, ASB4, PRSS58, ZAN, TLK2, RAB2B, ZNF117, PBRM1, TGM7, GGT1, ASNSD1, TTC16, ZXDA, HCG27, SPOCK2, SETD5, AK9, IFNAR2, C1QTNF3, LINC02078, S100A5, GIPC3, HNRNPCL1, NADSYN1, MYCL,
GOLGA2P11, LOC100130357, POLR1HASP, TRIM55, ZNF496, FHIP2B, ABI3, CPSF7, ESPN, PCOLCE, KISS1R, DCAF1, ZNF300P1, LOC150776, SLC5A10, SLF2, INTS5, PLEKHG7, KIF20A, PDPR, OTUD7B, OR5K3, HDAC7, DDX3X, CLEC12A,
NLRP1, DDX11L2, PLEKHA3, OR8J1, KIF13A, LOC401242, PATE3, SAFB2, PIGC, DENND4B, SLC16A6, GCNT2, ZDHHC19, PCSK7, SOX7, LTBP2, CDSN, MAP7, CDKN2AIP, RNASE13, ZNF733P, LOC645752, LAX1, ARL6IP6, SLC10A1,
PLA2G4E, LOC442293, LOC730234, WFDC12, NBPF1, OR13A1, DOLPP1, SMAGP, FATE1, BIRC2, MYMK, CASP8, APIP, SAV1, CT45A6, LINC02897, SLC22A31, RPL24, RARG, MED11, NEK9, ZNF778, PRSS55, ADGRG5, FBXL6,
C22orf46P, NKX2-8, KLF14, ZNF141, ERAS, LSS, ZNF846, CTTN, PMS2, LOC646513, LGALS13, ZNF362, TNRC6A, LOC341378, CCR7, GPR150, PTGER2, RBM22, SLC6A10PB, KCNK15, LOC284825, TOMM20L, TERT, NAALADL2, ZNF962P,
CAPN2, EOMES, VAX2, TPR, FAM43B, PTPDC1, TAS2R43, LRRC37A3, SSTR3, TUG1, RPE65, SOS2, C15orf40, FHDC1, BRD2, GPR15, LRP6, TRAK2, PAGE1, ZNF738, WFDC10A, CCT6A2P, MGC70870, C8orf74, ADPGK,
LAMC2, TLR10, TASOR2, APCS, LOC646050, CENPC, KIAA1958, FAN1, PPP6R3, MCM7, GREB1L, MFSD11, UBXN4, ZNF708, ELMOD2, P4HA1, DPEP1, DICER1, FBRS, SPATA2L, BLZF1, TMF1, NOP14-AS1, SMTNL1, IL9R,
SRRM1, ANTXR1, CHD2, LRRC37A6P, ATP6AP1L, CSDC2, CROCCP3, SLC4A1, EEF1A1P32, DDC, ITGAV, BDKRB1, CICP22, ZNF283, ZNF107, FLYWCH2, NOD2, ITPRID2, ZNF146, SPACA6, CATSPER4, MEI1, LOC441455, AK2, MYRFL,
ZNF502, ESM1, OR6V1, ALKBH1, CEP135, HRC, RPL3L, B3GNT8, F2RL2, CCDC88C, PGAP3, DEFB118, POM121L12, ARHGAP21, C11orf16, HNRNPF, TAAR8, ASB16-AS1, IBSP, MAS1L, ZNF491, BBS5, MLH3, LOC393078, ZZEF1,
OR6T1, HOXB3, PLGLB2, KPRP, LOC79160, LOC100131510, RDH16, ZBED1, SLC35G3, SLC27A1, AMIGO3, CSF2RB, SPATA32, INPP1, ZNF56P, TFDP2, TMEM278, UCP3, PSORS1C2, CCDC9B, KRTAP5-2, NXN, DENND6A, HSPB2, NOB1,
ADAMDEC1, OR2A14, ASB15, KLK3, GRIN3B, JHY, ZNF345, IGFN1, HCG4B, LINC01126, KRTAP9-2, LSR, ACAD11, NKAPL, ZNF75A, CCL25, KRTAP5-8, LYZL1, MINDY2, KMT2A, BUB3, DCAF8L2, LINC00632, FAT4, TP53INP2,
OSBPL9, NUP188, GTF2IRD2P1, CEACAM22P, REPIN1, EBF3, LAMA4, B4GALT1, AOX1, POLH, SFPQ, ZBTB9, BUD13, CDC45, ART5, EIF2AK3, ECHDC2, TNFSF14, SLAMF9, OGFOD3, PPP1R10, TRPV6, RBL1, DGKD, NAP1L1,
AQP10, CCDC122, GORASP2, TIMM13, CCNT2, FAM107B, TNNI1, NCBP3, TGDS, CABP7, LPIN3, NBPF15, SNAPC3, SMG6, GRAP, SSTR5, SPRR2C, PNPT1, PTPN12, LINC00619, DEFB115, UGT2A1, XPO6, NAPRT, EEF2K,
EPB41L4A-AS2, SMOC2, MAB21L2, ZNF181, UBE2DNL, TTLL3, DMRT1, UGT3A1, NKAPD1, DDX43, NRG2, TOP1P1, REEP3, C3orf38, WASHC2C, KLK4, NOM1, MAFG-AS1, RAPGEF6, ERLIN2, SOX18, RBM28, SHLD2, KRABD1, ZNF296,
LOXHD1, HDHD3, OR4C15, FLJ44635, KRTAP19-2, LARP7, ARHGEF15, HNRNPA1L2, TSNARE1, ST13P2, ACTRT1, ZNF862, GLYAT, POLR3E, SIPA1L3, KRTAP10-9, IST1, KCNE5, LTBR, ZBED3, SPEF2, PDCD1, USP3, CILP, HPX-2,
CDC42BPA, ADIPOR1, RXFP4, LOXL3, ZNF443, ZNF788P, OLMALINC, DNAH10, KRTAP9-4, HERC2P2, MSI1
